# Quebec platelet disorder

Organism: Homo sapiens
Source: Enrichr library Rare Diseases AutoRIF Gene Lists
Set type: genes associated with a disease
Resource: https://amp.pharm.mssm.edu/geneshot/

Genes (12):
LTA THBS1 FDPS SCD PLAU CD63 AGA ARC UBC CD34 TTPA SPARC
